Organism: Homo sapiens
Source: TransmiR v3, ChIP-seq

Level 1: binding at a predicted promoter (2):
- hsa-mir-606
- hsa-mir-6745

Level 2: binding at a promoter supported by high-throughput data (1):
- hsa-mir-4485

Transcription factor: NKX6-1 (NK6 homeobox 1)
